Organism: Caenorhabditis elegans
Source: TransmiR v3, ChIP-seq

Level 1: binding at a predicted promoter (19):
cel-mir-1819, cel-mir-2212, cel-mir-2221, cel-mir-230, cel-mir-239a, cel-mir-249, cel-mir-354, cel-mir-356a, cel-mir-51, cel-mir-52, cel-mir-54, cel-mir-55, cel-mir-5549, cel-mir-56, cel-mir-58a, cel-mir-73, cel-mir-74, cel-mir-8192, cel-mir-82

Level 2: binding at a promoter supported by high-throughput data (5):
cel-mir-66 cel-mir-2215 cel-mir-229 cel-mir-65 cel-mir-64

Transcription factor: sdc-2 (Sex determination and dosage compensation protein sdc-2)
